ZNF684 (zinc finger protein 684)
Homo sapiens, ChEA3 tissue library, circulatory

Content: genes co-expressed with the factor in samples of this tissue

Co-expressed genes (300):
LIPT1, BEX5, NUP35, RPL12P14, RP11-62J1.3, CENPS-CORT, RAB41, STMN1P1, CLDN22, RPL21P67, RP11-175P13.3, RP11-278C7.1, PLA2G4E, RP11-220D10.1, SYCP2L, RPL7P45, RPL23AP15, XAGE5, RPS12P28, TSPAN1, FAM86JP, ATP5MGP4, RPL7P6, AC007969.5, AC105402.2,
RP3-522P13.1, RP13-228J13.5, SSC4D, NPM1P12, RPL21P111, RPS23P7, RPL36P16, RP11-681N23.1, RPS27AP1, RP11-669B18.1, TXNP5, ERICH6, POC5, ST13P21, CLCN3P1, AKAP17BP, RP11-448N11.2, MMP13, NPM1P45, FUNDC1, RPL21P110, RP11-864G5.1, EEF1GP4, RP11-83M16.3, TADA1,
AC096664.1, RP11-201K10.3, THAP9, RP11-546B8.5, RP11-384C12.1, SNRPCP3, RP11-254G11.1, EEF1B2P2, KLF17, RPL21P71, RPL23AP28, CALM2P3, ZNF876P, HYAL4, ZNF695, RP11-123M21.2, CTC-454I21.3, RPS3AP39, RPL7P56, SLC25A5P8, RP11-573G6.2, EEF1B2P6, GPN3, RPL23AP52, ATP5MGP3,
RBM8B, USP9YP4, RPL23AP61, DBIL5P, RP11-697N18.2, TPT1P14, RP11-477G18.1, SEPTIN7P1, RP11-701I24.1, RPL10P15, RPS20P35, SLC25A5P4, RPS10P5, DRC5, RP11-333A23.1, RP1-309K20.6, RPL5P33, NELL1, GNG5B, LRRC37A5P, RP11-382N13.3, EXOSC8, RP5-878I13.1, PA2G4P1, RPL26P37,
LILRP1, RP11-760D2.13, SLFN14, RP11-142C4.4, NANOGNB, PRMT8, CTD-2410N18.1, AC002056.3, GPX6, RPS26P6, HNRNPKP2, NPM1P37, RPF2P1, SEPTIN7P8, RPS8P10, DUTP1, RP11-1396O13.2, RP11-392P7.1, EFHB, RPL3P12, NPM1P50, RP11-507K13.4, SDAD1P2, DCAF13P1, RPL7P24,
RPL12P25, RP11-42O15.2, NPM1P34, MISO1, RP11-77G22.2, RP11-651P23.2, RP11-73B8.1, RP11-448G4.2, AC009263.2, ST13P12, IGHV3-16, RP11-90E9.1, CTB-95D12.1, RP11-163G10.2, RPSAP5, GLULP6, FDPSP3, RPL36AP41, AC108039.1, RP11-481K9.4, DNAJA1P1, PSMC1P11, NLRP13, MED28P8, YWHAZP4,
SEPTIN14P1, RPL23AP29, DSG4, AP000275.64, SEPTIN7P4, THAP12P5, RP11-812E19.5, RP11-429P7.1, OR4F4, SDAD1P3, OR4F17, RP11-84C10.1, XXBAC-BPGBPG24O18.1, SEPTIN7P5, HMGB1P42, RP4-725G10.3, RP11-170L3.7, SPAG11A, HMGN2P19, ARL2BPP6, SEPTIN14P24, HMGB1P26, AC011998.2, OR4F5, RP11-321L2.3,
AP000593.5, RP11-486M3.2, RP3-455H14.1, RBISP1, RP11-359P18.1, RPL18AP16, RP5-837M10.1, OR11K2P, CTC-523E23.10, RP3-406A7.3, C14orf39, OR5AZ1P, RPS7P13, RP11-760D2.7, ABCD1P2, RP11-156F23.2, CTB-1144G6.5, NPM1P28, SUMO2P20, RHOQP2, RP11-552J9.9, RP11-1072C15.1, RP11-253E3.1, HNRNPA1P73, TUBAP4,
HMGB1P48, RIBC2, MTND2P31, COX6A1P3, RPL14P3, RNASEH1P2, AC073465.1, CTD-2158P22.4, USP8P1, RPS3AP32, RP11-213G2.5, TSGA13, AD000091.3, CELA3A, RP11-393N4.2, RP11-1036F1.1, AC092573.2, C4orf50, PAICSP3, ERHP1, HAUS1P2, UBE2NP1, ATP6V0E1P2, RP11-665C16.1, RP11-16F15.2,
TMPRSS15, SYT10, FBXO36, RPL9P25, RP11-214N15.5, RP11-744K17.8, ACTG1P20, HNRNPDLP2, AF196972.4, RP11-428J1.2, RP11-1084J3.1, RPS3AP14, RP11-400K9.2, RPL23AP85, TPM3P4, RPL5P12, CNOT7P1, EIF4EP5, YWHAZP5, CYP51A1P1, RBMS2P1, RP11-1021N1.1, LGALS4, CTD-3145H4.1, OXT,
SORCS3, FDPSP1, MED15P7, RP11-805L22.2, RP11-500M8.6, KRT18P7, RP11-983G14.3, AGBL1, RGPD4, RPS3P6, SNX6P1, OSTCP6, RPLP0P7, RP11-417L14.1, PSMD12P1, RP11-809H16.3, BCAP31P1, OSTCP2, DAPL1, PKD1L3, RPL6P30, ACSBG2, RP11-379B18.1, RP11-195B21.3, NDUFAF4P2,
RPL13AP25, DENND10P1, PRSS55, RPL12P37, RPL21P134, C12orf56, TPTE2, GLRXP3, MAGOH3P, AC019050.1, RP11-129B9.1, RP11-407P2.1, RPL18AP7, HMGN2P6, RPS7P5, RP11-1166P10.6, GRM5, SPCS2P3, UBA52P3, TXNP4, RP11-560B16.5, MDGA2, RPL13AP23, RP11-477G18.2, RP13-926M18.1
